KRT77 (Homo sapiens): relations recorded in curated interaction databases

KRT77 interacts with AGR2 (BioGRID) [PMID 30575818]; AP2M1 (BioGRID) [PMID 19380743]; ATG101 (IntAct) [PMID 20562859]; BMI1 (IntAct) [PMID 34316702]; CCDC8 (BioGRID) [PMID 24711643]; CFTR (IntAct) [PMID 31324722, 36012204]; CHD3 (BioGRID) [PMID 28977666]; CHD4 (BioGRID) [PMID 28977666]; CRK (BioGRID) [PMID 19380743]; CUL5 (IntAct/BioGRID) [PMID 21145461]; CYLD (BioGRID) [PMID 27591049]; DCUN1D1 (IntAct/BioGRID) [PMID 21145461]; DDX24 (BioGRID) [PMID 35864588]; DDX39B (BioGRID) [PMID 32989256]; DDX3X (BioGRID) [PMID 34445801]; DHFR2 (BioGRID) [PMID 34079125]; ESR1 (BioGRID) [PMID 23403292]; EZH2 (BioGRID) [PMID 36517590]; FASTKD3 (BioGRID) [PMID 32877691]; FHIP1A (IntAct) [PMID 34882091]; FHIP1B (IntAct) [PMID 34882091]; FHIP2A (IntAct) [PMID 34882091]; FHIP2B (IntAct) [PMID 34882091]; GABARAPL1 (IntAct) [PMID 20562859]; GABARAPL2 (IntAct) [PMID 20562859].
KRT77 interacts with HDAC6 (BioGRID) [PMID 35676659]; HERC2 (IntAct) [PMID 29426014]; HEXIM1 (BioGRID) [PMID 29845934]; HOOK2 (IntAct) [PMID 34882091]; IKZF1 (BioGRID) [PMID 35583604]; IKZF3 (BioGRID) [PMID 35583604]; KRT1 (BioGRID) [PMID 26344197]; KRT10 (BioGRID) [PMID 26344197]; KRT15 (IntAct/BioGRID) [PMID 25416956, 32296183]; KRT17 (IntAct/BioGRID) [PMID 30021884]; KRT19 (IntAct/BioGRID) [PMID 32296183]; KRT2 (BioGRID) [PMID 26344197]; KRT27 (IntAct/BioGRID) [PMID 32296183]; KRT31 (IntAct/BioGRID) [PMID 25416956, 32296183]; KRT35 (IntAct/BioGRID) [PMID 32296183]; KRT36 (IntAct/BioGRID) [PMID 32296183]; LARP7 (BioGRID) [PMID 29845934]; LGR4 (BioGRID) [PMID 24639526]; LRRK2 (IntAct) [PMID 31046837]; MAP1LC3B (IntAct) [PMID 20562859]; MDFI (IntAct/BioGRID) [PMID 32296183]; MEPCE (BioGRID) [PMID 29845934]; METTL14 (IntAct/BioGRID) [PMID 29507755]; MYC (BioGRID) [PMID 35013218]; MYCN (BioGRID) [PMID 35013218].
KRT77 interacts with NFKBIL1 (BioGRID) [PMID 17353931]; NLRP7 (BioGRID) [PMID 33838681]; NUAK1 (BioGRID) [PMID 17353931]; PRMT1 (BioGRID) [PMID 34728620]; RAF1 (BioGRID) [PMID 36244648]; RNF208 (BioGRID) [PMID 31862882]; RNF8 (BioGRID) [PMID 35831895]; RYBP (IntAct) [PMID 34316702]; SFN (BioGRID) [PMID 36931259]; SHC1 (BioGRID) [PMID 19380743]; USP32P2 (BioGRID) [PMID 19615732]; USP53 (IntAct/BioGRID) [PMID 19615732]; WTAP (IntAct/BioGRID) [PMID 29507755]; WWC1 (IntAct) [PMID 28514442]; YAP1 (IntAct) [PMID 28514442]; YWHAB (BioGRID) [PMID 36931259]; YWHAE (BioGRID) [PMID 36931259]; YWHAG (BioGRID) [PMID 36931259]; YWHAH (BioGRID) [PMID 36931259]; YWHAZ (BioGRID) [PMID 36931259]; ZRANB1 (BioGRID) [PMID 35944360]; ZUP1 (BioGRID) [PMID 29563501].